# FTC133

Organism: Homo sapiens
Source: Harmonizome dataset CCLE Cell Line Gene Mutation Profiles
Set type: cell line
Association: gene-cell line associations by mutation of gene in cell line
Measurement: gene mutation by hybrid capture sequencing

Human thyroid carcinoma cell line; obtained from a lymph node metastasis of a follicular thyroid carcinoma from a 42-year-old male. (BRENDA Tissue and Enzyme Source Ontology, BTO_0001889)

Genes (116):
HOXA13, PREX2, RGS22, CUBN, PPM1E, FN1, DST, ERBB2, HIF1A, STK17B, RGL3, RPS6KA5, AKAP6, SP1, KLK7, ALK, RB1, GLI3, MAPK11, MAPKBP1, MAP3K14, SPTAN1, TENM1, CLTCL1, MSH6,
CAMK2G, ITPR2, MCF2, STK31, NR1H2, OR4E2, SCARA5, NTRK2, CACNA1F, NEDD9, INHBA, PIKFYVE, MAP3K7, MAP3K1, ARID1A, CLPTM1, GUCY2C, PKN1, NFIA, CDK11B, TLK1, NCAPD3, PDGFRA, ACACB, CREB3L2,
TTN, KLF6, NUMA1, PIP5K1C, MAML3, NAV3, UNC79, KMT2C, MAP3K9, TPR, RECQL4, ADAM28, PTEN, ADAMTS18, NCOA1, AFF1, DNAH8, PTPN1, CTBP2, CPAMD8, TSHR, EML4, ERBB4, PAX3, OBSCN,
NPR1, MAP2K3, STK38L, GRIA3, NOTCH4, CARD11, NOS2, NFKB1, PDE4DIP, FLI1, SEPTIN5, MAP3K21, LRGUK, EPHA4, ETV1, LAMA1, CDK14, LRP1, KDR, ILK, PRKDC, NLRP1, NCAM1, PRKACG, VEGFC,
MST1R, HSP90B1, CDK6, PDZRN4, PRKCG, CHD8, HSP90AA1, MSMB, NOS3, RPS6KL1, TRRAP, NF1, HNF1B, MAP2K6, ERCC4, ADCK1
